Gene set: NADP binding
Species: Homo sapiens
Database: Harmonizome dataset GO Molecular Function Annotations 2023
Link: http://amigo.geneontology.org/amigo/term/GO:0050661
Set type: molecular function
Association: gene-molecular function associations from curated gene annotations
Measurement: association by literature curation

Genes (36):
NOX1 MTRR LBR CRYM TP53I3 GRHPR NNT NOS2 DHFR G6PD DPYD NOS3 HSD11B1 PGD QDPR KCNAB1 CBR3 CRYZ DUS2 NOS1 DHFR2 NOX5 CBR4 DECR1 CAT
ME3 TM7SF2 GMDS DUOX1 CRYZL1 NDOR1 SPR HMGCR HSD17B1 ME1 DHCR7
